absent lower incisors
Mus musculus, Mouse Genome Informatics, Mammalian Phenotype annotations of single-gene genotypes

missing the lower pair of long teeth that are the most anterior and prominent in the jaw

Identifier: MP:0004791
Synonyms: absent mandibular incisors; agenesis of lower incisors; agenesis of mandibular incisors; aplasia of lower incisors; aplasia of mandibular incisors; mandibular incisor agenesis
Parent terms: is a decreased incisor number

Genes whose perturbation gives this phenotype (9):
- Fst (follistatin): Fst<tm1Zuk>/Fst<tm1Zuk> PMID:7885475
- Gli2 (GLI-Kruppel family member GLI2): Gli2<tm1Alj>/Gli2<tm1Alj> PMID:9006072
- Inhba (inhibin beta-A): Inhba<tm1Zuk>/Inhba<tm1Zuk> PMID:7885473
- It (irregular teeth): It/It<+>
- Lef1 (lymphoid enhancer binding factor 1): Lef1<tm1Rug>/Lef1<tm1Rug> PMID:7958926
- Msx1 (msh homeobox 1): Msx1<tm1Rilm>/Msx1<tm1Rilm> PMID:7914451
- Nfic (nuclear factor I/C): Nfic<tm1Rmg>/Nfic<tm1Rmg> PMID:12529411
- Pax9 (paired box 9): Pax9<tm1Hpt>/Pax9<tm1Hpt> PMID:16236760; Pax9<tm1Hpt>/Pax9<tm1Rbal> PMID:16236760
- Satb2 (special AT-rich sequence binding protein 2): Satb2<tm1Rug>/Satb2<tm1Rug> PMID:16751105
